Organism: Saccharomyces cerevisiae S288C
Source: Gene Ontology annotations
Aspect: molecular function
Evidence codes: IBA biological aspect of ancestor; IEA electronic annotation; IMP mutant phenotype; RCA reviewed computational analysis

Genes annotated directly (1):
- GUT1: enables, IMP PMID:8358828; IEA; IBA; RCA (part of glycerol catabolic process; occurs in cytosol; has input glycerol; has input ATP(4-); has output hydron)

GO term: glycerol kinase activity
Catalysis of the reaction: ATP + glycerol = sn-glycerol 3-phosphate + ADP + 2 H+.
Identifier: GO:0004370
Parent terms: is a kinase activity; is a phosphotransferase activity, alcohol group as acceptor
